Organism: Homo sapiens
Source: Harmonizome dataset ENCODE Histone Modification Site Profiles (part 2 of 2)
Set type: histone modification site profile
Association: gene-histone modification site profile associations by modification of histone near gene in cell line
Measurement: histone DNA-binding by ChIP-seq

Genes, continued:
SIPA1, CDC5L, SGSH, MYT1, HEY1, POLR2F, MAVS, SNORD58A, TTC5, PPIL4, H2AC19, ATRIP, DNAL4, BCDIN3D, LOC100506548, CMTM4, ZNF79, SNORA4, ZNF780A, NOL6, EID2, TBC1D22A, LRRC57, KDM4D, GNPDA1,
ANKDD1A, ARHGEF28, TMPO, GON7, RP9, SLC35E1, OXA1L, HSPD1, ROCK1P1, KCNB1, SYMPK, PGP, DHH, NUB1, MOAP1, PAAF1, APOE, ZNF415, NTHL1, WDR74, PDCD11, EDIL3, SNORD55, FBXL6, MIR4304,
TLCD3B, POLR2D, SETD1A, MED7, C3orf52, MTM1, HOXB6, DNMT1, TMEM150A, NELFB, RHNO1, KCNJ6, SNORD127, UBQLN4, HVCN1, GGTA1P, ATG2A, TMEM120B, SNORA14A, TUBG2, STAU2, RAB5IF, DENND10, DPH7, CXADR,
UGGT1, CRYBB2P1, UNC50, GPR108, PPM1F, CPSF7, SARAF, CDK2AP2, ARV1, NEK9, B3GAT3, IRF7, SNORD88A, PLAT, HBA1, TPGS1, DEGS1, NBEA, SLC26A2, SCAMP2, PRNT, TOX4, ZKSCAN5, ICAM5, PLEKHJ1,
NPPA, SNORD117, MRPL44, LEF1, YARS2, ACOX1, MRPL42, PTPRM, TBC1D12, MIR1286, SLC10A1, SNORD75, MIR3192, PRDX2, KCNF1, STARD7, H2BC11, SRSF12, MAPK8IP2, NUDC, FAHD2A, LENG9, XRCC6, RARS2, UTP15,
MIR548AI, FRMPD1, STRIP2, ANKLE2, SPAG9, FEM1A, CLCN6, ENTREP3, MAPRE2, SOAT1, RPS21, STK11, THAP3, FGF11, MIR24-2, PRSS56, PPP2R1B, BRF1, SAYSD1, TCEAL9, RNASE13, OSGIN1, MEF2B, SPSB4, MIR23AHG,
RANBP17, ANKRD42, SOD2, SEMA4F, TC2N, UNC13B, L2HGDH, EEIG2, UROD, METTL5, ZC3H7B, PIP4P1, MIR449A, TRIM38, LOC100506071, BRAP, SELENOH, DHFR, SOX4, GALNT16, IRX3, ANAPC16, ACTR5, ZFAND2B, MRGPRX1,
HINFP, HOTAIR, SDHC, GPR82, TMEM50A, GFUS, ARMH4, MDH1, WDR77, ZFPL1, NAP1L3, MIR4712, RILP, UNC13A, RAB1B, TIAL1, VPS36, SNORD46, CCNJ, TELO2, SCAP, SLC66A3, GLMP, MAST1, SYAP1,
DIAPH1, NUDCD1, FEN1, PPP2R2C, SNORA48, FEZ2, ABTB1, SNORD57, PPP1R35, EIF4ENIF1, SNORA51, ANKRD18DP, NAXE, SHROOM1, SNORD80, KDM6B, MXD3, MIR648, CHURC1-FNTB, CNTROB, POLR1F, ESPN, MAML1, BRMS1L, SLC16A4,
LOC100506083, TUFM, ESPL1, GALNT4, MARS1, C20orf141, DLK2, SH3BP1, LOC100507564, NASP, IARS2, PIEZO2, SNORA40, IKZF5, CES2, ZNF784, BLOC1S6, CBARP, TRIOBP, SNORA55, RPS16, WDR25, MIR1470, PACS1, MIR214,
ALDH6A1, TTC16, UNC5C, VAMP1, DHX40, TECPR1, POLE3, NOP10, RBM6, FAM24A, FAM220A, SLC17A5, NADSYN1, XPO5, ZFP30, STX12, SLC35E3, SCARNA2, SNORD32A, SPTBN4, THAP1, SLC43A2, ASCC1, TMEM63B, RTN4RL1,
ZSWIM4, DCTN2, FSCN1, NUCB1, TOR1B, ZNF670-ZNF695, PLXNB3, PEX14, NUDT9, PET100, MIR550B1, CEBPA, CACTIN, S100A1, CHRNE, ZNF691, MIR5047, MIR9-1, NAA25, HYAL3, METTL26, MIR644A, LOC155060, TMEM38B, NECTIN2,
FAM117A, SNORD87, NEURL2, DUSP11, TEPSIN, RPUSD3, FKBP10, APBB3, ABHD18, TET3, RNASEH2C, COPS9, ZNF579, SNORD4A, ECI2, DDX27, PCCB, AQP11, EML6, TEN1-CDK3, SIKE1, RPL34, FN3KRP, ENO2, GRN,
C4orf46, SHISA8, NHEJ1, CPLX3, MFSD11, DNAJB14, DNAJC18, SLC1A4, SLC6A20, SNORD22, TRANK1, CPNE3, MAPKAPK5-AS1, LRRC46, ZPR1, UTP18, DUSP12, ATF7IP2, ALCAM, CYLD, PSMD3, CARTPT, NEURL1B, MIR4312, PSME1,
MIR503, GPR153, CEP131, C11ORF48, LAMB1, PMS2P3, FTH1P3, ZNF844, PEBP1, TSPEAR, MAFG-AS1, ATP5PD, ZNF252P, TMEM250, MIR1238, SOX15, ZFYVE16, WDR53, SENP1, NDNF, RUVBL2, SNORA15, NAPRT, TRNP1, RRAD,
SBDS, ABCA7, PHF20, DDX51, SEC24C, LEPROTL1, HMGCR, TBCE, ABHD2, DRD3, CNDP2, NAA80, TRMT112, RNF24, SNORA61, FAM124A, IQCN, MYOD1, ACSL6, SLC25A42, ZNF276, LARP4, ZNF766, PYCR1, RNF216,
GRHL1, ENDOV, CEP95, RPA3, MIR4690, SNORD99, SNORD1A, PKD2L1, PDZD4, LYPLA2, DNAAF19, ASNSD1, OCIAD2, ANKRD13A, FNDC5, CEP78, POPDC1, EPB41L5, PHKG2, NPFF, CPOX, ZNF653, RGCC, NUDT6, PRKCD,
TRAFD1, STK32B, PSME3IP1, KAT5, LRFN3, GIGYF1, SLC27A3, HMGA1, MIR4766, TRIM37, MRPL14, CD248, CORO1A, HNRNPA1, CCDC51, KAT2B, NUP205, MAN2B1, POLR3A, LDOC1, RING1, MEGF8, SNIP1, MIGA2, LOC93622,
SPATS1, SEPTIN10, HECTD3, CLK2, KLHL41, CCT4, SNORD104, H2BC8, DRAP1, GREM2, YIPF2, SNORD10, PROSER3, ALK, CDCA5, ZNF142, SNORA71B, ZNF580, FHIP1A, ARPC1A, DDX49, MASTL, MIR148A, MELTF, ADORA1,
CLP1, PRKCI, LIN28A, SH2B1, CFAP36, SNORD56, VKORC1, KPNA2, SCAPER, CNST, CLIC3, TMEM239, COA5, CWC25, PHLPP2, MIR27A, AQR, XKR7, MIR3913-1, STOML2, PSMB5, IL17C, HACL1, ATG4D, CCDC93,
EMC6, PAQR3, H2BC5, SNORD33, FTH1, STARD4, EI24, PRMT9, YRDC, GABPB1-IT1, PRR25, SAR1B, MIR4667, SLC27A1, LOC100287042, KRTAP5-5, INPP5K, ATF4, SNORD35B, SPATA24, LPAR6, GOSR1, SNORA62, DENND6A, MTRFR,
ASIC3, IL6R, NLK, PPP4R3B, WNT9A, RC3H1, SNORD18C, NDUFV3, CYB561D1, ZNF557, CSTF2T, KLHL20, SNORD88C, RXFP4, CRELD2, LRWD1, MRPS7, POU4F2, IL17D, MRPL27, CABP1, PCCA, PITHD1, SNORD83B, ERMAP,
TRMT61A, MIR4649, HEXIM1, MIR636, FBL, NXF1, POFUT1, DCTN4, MGAT2, ICOSLG, IMP3, SNORD27, DNAJC8, GRAMD1A, TMX2-CTNND1, MIR4639, MIR4764, PODXL2, ZNF189, ACTA2, PIK3CB, WDR6, SMG8, SEZ6L2, GPT,
MIR1324, GNAT1, H2AC8, HSH2D, PAX2, TLX1NB, INTS13, PRPF6, RNF34, DDX52, HSPA12A, CAMK2N1, LRRN2, MT1E, MRPS12, MRPL17, EIF4EBP2, SLC25A25, LSS, GAL, PRTG, DIP2B, RFXANK, EIF2AK1, ZNF138,
HERC3, AKAP13, LOC646471, FARP1, PRH1, BLMH, FIBP, NR1H2, LRRK1, C1QC, HEXB, LOC285740, FOXB2, DNM1L, TRIM24, ZFP41, REXO4, PDGFA, AATF, PIGH, LINC00273, SF3A3, LINC00229, TRIAP1, GAD1,
SERF2, GFOD2, FRG1BP, BANF1, RINT1, RHOT1, SPEF1, ACP1, SH3BGRL3, VPS33B, GDPD3, PRPH, HUS1B, USP16, AP2A2, SPTB, FREM3, SYT6, DHX8, MIR4676, SRP14, TTC9C, SPRYD7, MIR4715, CMTM2,
PAXIP1, PRSS53, DENR, ADAT1, ZNF444, SNORD50A, NFATC2IP, PCDH1, MIR3658, MIR3193, TCEANC2, RBFA, TXNDC12, MIR3648-1, LOC100507091, TFB2M, GASK1A, HNRNPH1, DRAXIN, CAMLG, TGFBRAP1, NGB, COPS5, SLC2A3, DDX54,
SIN3A, ZNF324, RAB13, SNORD30, RGS19, ZBTB8A, NTAQ1, TRAF2, TAX1BP3, NPM3, MIR181B2, CCDC59, SRGN, OMG, MIMS1, PHF23, BRICD5, PLXNB1, DAPK3, ANAPC11, ZNF548, KBTBD11, GBE1, CEP250, BAK1,
P3H4, RPF2, ATP6V0A1, STK4, MIR3146, OTUD1, MIR23A, RAB40C, EMP2, COASY, FBXL19-AS1, MIR3654, BRK1, SPCS1, TMC8, TARBP2, NUP214, LINC00323, C18orf32, CSRP1, KCTD13, MTHFR, DPH3, ZNF3, PHAX,
RPL24, PLP2, TRPC7, NAA50, RNU12, RIMOC1, DKK2, SMG9, STK40, SCARNA18, RMND5A, CDCA7, SHISA5, PACC1, KCNH4, C11orf42, CHAC2, MT2A, CDK5RAP1, ATMIN, MIR199A1, UNC119, RP2, USP21, DCLK1,
CRIPT, TRAPPC2L, GOT1, MBD1, MYBBP1A, SHARPIN, EBNA1BP2, ZBTB45, APRT, SNORA18, AKTIP, MIR1248, MATR3, CCR10, LAPTM5, DBX1, ZNF512B, CDIPT, GPR52, LINC00092, SNORD78, TTPAL, ING2, DUSP5, YY1AP1,
GPT2, ASMT, PYROXD2, XYLB, MIR670, RTN2, MIR4745, DNASE1L2, SNORD76, VGF, GALM, PODNL1, PPP6C, KLHL26, MPV17, GID4, TMED1, SCT, CANX, ZNF106, EID1, NOB1, DCLRE1C, CCT2, DPYSL5,
CCND1, SLC12A5, ACOT9, FNDC1, PITX1, USP42, KCTD7, MTPAP, ARMH3, SOWAHB, RPL36A-HNRNPH2, ZNF562, EXOG, DEPDC7, FBXL14, MAGEF1, PTPRCAP, IFT140, SCARNA1, SLC9A6, RAB4B-EGLN2, GABARAP, RPS27, CORIN, NDRG3,
LIMD2, KAZALD1, KGD4, SNORD114-2, C20orf204, PPP4R4, HNRNPUL1, ZIC5, GNRH1, SYCE1L, MIR1181, CXCR3, DNASE1L1, DVL2, LGALS1, ATP13A1, CEP104, FIZ1, PALD1, ALKBH1, MUTYH, COX5B, TAL1, FOS, PVR,
JRKL, GDPD2, H4C8, TM4SF1, LRIG2, CYBC1, SPSB3, TBCC, LRRFIP2, ST6GALNAC6, WNK4, WDR83OS, IRGM, RNFT2, RTBDN, SNORD15B, SLC29A2, MXD1, RP1L1, CGGBP1, SLC15A1, NME1-NME2, LLPH, MRPL57, MIR9-3,
C1QBP, GDAP1L1, TMX2, SLC30A9, SPRING1, HBM, ZNF445, TRPC1, SNORD97, SH3KBP1, KCTD18, GOT2, ZNF35, DAP3, CNTD1, SYNJ1, ZNHIT2, ZNF84, SLC4A11, B3GLCT, LIN52, PSME3, GPAA1, DRAM1, RPL36AL,
ORC2, SLC45A4, ZDHHC8BP, MTIF3, SLC2A8, AKR1A1, GAA, ERVK13-1, UQCC6, TMEM106B, FTSJ3, HMGB2, MIR877, ACTR3B, CIRBP-AS1, PIAS3, SNORA5A, FUCA1, RAB8A, HMOX1, ZNF595, GMCL1, ULBP1, SCN5A, LOC100506472,
ANK1, INPP5E, MIR550A1, MIR99AHG, SLC16A8, NSUN4, PAXX, ATPAF2, CWC15, DNAJA3, MGC15885, PTPN6, ARHGAP1, MAX, ARK2C, COMP, LMAN2L, DGKE, PDXDC2P-NPIPB14P, NETO2, CDKL1, MIR132, SOX7, ZNF212, DSCR9,
AOC2, FASTK, UBXN2A, SKA3, MIR4521, HCG26, SLC13A3, MED30, ATP13A2, PPTC7, PCYT2, GDI1, ZNF496, DUS3L, ZNF587, RALGAPA2, DANCR, PRUNE1, MIR3913-2, CSRNP2, MFF, PTRH1, TIMM50, CD99P1, EXOSC6,
SORCS2, ERI1, PCNT, HOOK2, ZNF136, LIPG, CPLX1, RPL41, H4C16, ORC6, PRKD2, DHRS4, ASB1, MIR3925, MCAT, IQCK, AKR1B1, ZBTB41, SIN3B, TAFAZZIN, RBM38, SCRIB, DYNLT2, GJA3, MED1,
GJD2, FER, TAF12, RRAGC, STX10, ABL2, SDHAF1, ENY2, IL11RA, VPS35, SAP25, PPIL6, SKOR1, TOMM20, TARDBP, NPTX1, MIR3944, ZNF543, SHQ1, PI4K2B, NMT1, MFAP1, SNORA53, ACAD10, NANS,
SH3YL1, ELL3, INA, CENPC, BORCS6, SNORA46, NAA40, ZNF398, TSPYL1, CITED2, DUS2, DOLK, PRKAR2B, PGPEP1, SERTAD1, DPY30, XAB2, UBA6, ELFN2, CBFB, ERCC2, APH1A, MBTD1, SNORD44, SNORA16A,
CYTH2, ABCF2, ITFG1, CKB, CBY1, GSX2, RFX1, PARL, ZNF304, ZCCHC18, NT5C, RNMT, TIGAR, ASPHD1, LCN10, E4F1, DDX10, MIR22, CTSA, MIR3609, C1orf122, EHD2, IPO4, RABGAP1L, GSTO2,
DPF2, PRELID2, ORC3, ABCC5, CASP6, VCPKMT, VDAC3, U2AF1L4, MRPL58, NOSIP, FZD2, PGAM5, MRPL41, CDKN1B, MPI, NOTCH2, BRF2, TIMM21, MINDY2, SNORA74A, ARRDC3, POLR2H, FLVCR1, MAP3K10, MIR4449,
MIR1539, SNAI3, GARIN1A, RHOF, DDX19A, MRPS25, FBXL20, CIMAP2, TASP1, IGFLR1, BEND3, H3C3, SNHG4, AIF1L, NIPA2, JUNB, GLE1, CYBA, CIDECP1, SWT1, CHMP1B, STIP1, APEX1, TOP1MT, SNORD11B,
NDUFV1, MIR3687-1, SLC6A5, PLOD3, PAQR4, C19orf53, TRIM54, NPHP3, FAM47E-STBD1, PDPR, MIR210, FXYD6, NCKIPSD, ARRB2, AVPI1, PBDC1, SNAI2, RMND1, MIR4701, C21orf58, MNS1, OS9, CTDNEP1, DOCK7, APPL1,
LOC100506469, MAP7, FOXE1, C6orf163, SNORD86, PDCD5, PRDM10-DT, PNPLA7, BCKDK, TMEM178A, TMEM167B, CATSPER2P1, RBM22, SNORD5, COX6A1, HLA-E, ZNF287, ZNHIT6, LGALS13, PIGF, ADHFE1, ZER1, NAGLU, SLU7, HOPX,
PCMT1, PHLDA2, MIRLET7A1, KRTAP5-10, UBA52, RAB41, CGN, SAMD1, OR2T1, SCLT1, ALOXE3, HEXD, CBX5, ZNF44, BLVRB, PLIN3, HOXB13, MICU2, PROCA1, PPP1R26, CPSF1, KAT8, TMEM14C, ALG1, SSR2,
SNORD83A, SNORD38B, MAP2K7, SPIRE2, CDAN1, SNORD1C, CLDN2, CCDC117, RFX7, PSMB6, SART1, TTC9B, SNORD116-9, ULK4, RPL36A, MIR663A, DDX56, SPTY2D1, RAD9B, OBSL1, TMEM183BP, SLC27A2, MIR4727, RASGRP2, STX5,
SNAPIN, HNRNPUL2-BSCL2, C12orf57, BAG5, CHST14, SCRN2, CCNF, SHANK1, MIR129-1, SERPINE1, TEKT4P2, MTFP1, ZNF625, MYG1, MIA3, DNAI7, CD7, CASP9, CIAO2B, MIR4273, POLRMT, MAST2, MEAF6, C9orf43, SNORA50C,
G6PD, ALDH9A1, ILF2, SNORD54, TMEM129, MIR671, TRIM41, ZNF318, TMEM223, RIOX1, ATXN7L3, PAQR7, CLU, GPR157, SNORD1B, PROB1, TMX1, DUSP1, CARMIL3, OGFR, DPRXP4, SLC22A17, H2AZ2, THSD1P1, SMARCA1,
RPS6KA4, ZNF625-ZNF20, MIR1249, MTCH2, SEC61A2, ABHD11, RAB40A, PEX39, BICDL1, TTC31, SNORD77, SYDE1, XXYLT1, H2BC7, ARHGAP4, CRK, SNORD9, TMEM59, CHURC1, PAN3, SLC30A4, CCND2, PEX1, BDNF, ARMC6,
ATP5F1E, ZFP82, C5orf22, TSPYL4, RAB37, ID1, ECH1, FBXL13, PCGF1, ADCYAP1, NCAPD2, TRMT10C, PRDM13, PIWIL2, MIR3162, MIR3605, GINM1, TYMP, H3C10, RCE1, TRPM7, TFRC, PYCR3, NDUFS3, HYOU1,
ODAD3, ATP8A1, TYRO3P, RNF181, LAMTOR5, RUNDC1, GPR107, PSMC3IP, MS4A10, ARSA, MIR210HG, TWF1, MAN2B2, NHLRC3, EIF1AX, FOXD1, THPO, STAT3, EPHA4, DNAAF2, HES7, LHFPL7, DPP3, SNORA58, ZNF425,
MIR548AN, EPN1, ZFAND2A, TAF6, SLC35A4, CCDC97, HSF2, ZNF14, POU4F3, MAP4K2, EIF6, PIGM, BAIAP3, NAA38, SNORA69, SNORA54, PI4K2A, PTS, TCEA2, CENPP, AMDHD2, NPLOC4, TMSB4X, MAD2L2, ADIRF,
SIRT5, TEF, SNORD66, FLVCR1-DT, RNF167, CYB5D1, TMEM200A, SMIM29, SAT2, TFIP11, KIAA2013, TGIF2-RAB5IF, DUOX2, H4C2, NSUN5, STK25, RETREG3, NDUFC2-KCTD14, POGLUT2, DCAF15, SMARCC2, MRM1, MAK, SUZ12, CLPX,
DELE1, ZNF514, PHETA1, FAS, MARCHF3, KPNA6, ARB2A, ZBTB17, SNORA5C, MAN1B1, ABT1, NOS1AP, ZNF664-RFLNA, ZNF646, TACC3, CHRNA9, MGAT5B, CFAP126, NPPA-AS1, ISY1-RAB43, MIR4492, MOGS, HCG25, FBXO41, ANKRD54,
IER2, TRMT1L, NICOL1, RFC2, MAN2C1, DGCR6L, ADCK5, CFAP57, MDN1, H4C4, GNS, DNAJC30, MIR504, EIF1AD, MIR4295, CRACR2B, CBX7, HELZ2, KIF23, TWSG1, NOP53, SUPT16H, GNPAT, SNORA70, PRR20B,
CTCF, DENND6B, CHSY3, MIR4730, ATP5F1D, SLC33A2, CDH13, SF3A2, RASSF7, SNAPC2, SLC6A8, WIPF2, SENP3-EIF4A1, DBNDD2, SNORA17A, THG1L, ZNF701, TGIF2, MED11, KCNS2, ZNF767P, FAF2, BSN-DT, SNORD116-23, DUSP2,
KRI1, PFKL, MIR223, AARSD1, SIX1, PHKB, MAN2A2, ATXN2L, OSGEP, CCDC92, SLC19A2, PARD6A, METTL23, TM2D3, MAPKBP1, UBA2, NOL9, STMP1, OPRL1, PLCD3, ATP5PB, LRATD1, CANT1, DEF8, ITGB4,
YME1L1, POLD1, IER3, PIP5KL1, RNF41, LMO1, BUD13, TBX2, POC1B-GALNT4, CD58

Gene list: H4K20me1_osteoblast_hg19_1
